Organism: Xenopus tropicalis
Source: Gene Ontology annotations
Aspect: biological process
Evidence codes: IEA electronic annotation

Genes annotated directly (1):
- ppp1r3b (protein phosphatase 1 regulatory subunit 3B): acts upstream of or within, IEA

GO term: regulation of glycogen catabolic process
Any process that modulates the frequency, rate or extent of the chemical reactions and pathways resulting in the breakdown of glycogen.
Identifier: GO:0005981
Synonyms: regulation of glycogen breakdown; regulation of glycogen catabolism; regulation of glycogen degradation; regulation of glycogenolysis
Parent terms: is a regulation of carbohydrate catabolic process; is a regulation of glycogen metabolic process
Regulates: regulates glycogen catabolic process
